Organism: Mus musculus
Source: Gene Ontology annotations
Aspect: biological process
Evidence codes: IBA biological aspect of ancestor; ISO sequence orthology

Genes annotated directly: involved in, IBA (18):
- Cyp2b23 (cytochrome P450, family 2, subfamily b, polypeptide 23)
- Cyp2e1 (cytochrome P450, family 2, subfamily e, polypeptide 1)
- Cyp2c55 (cytochrome P450, family 2, subfamily c, polypeptide 55)
- Cyp2a5 (cytochrome P450, family 2, subfamily a, polypeptide 5)
- Cyp2c70 (cytochrome P450, family 2, subfamily c, polypeptide 70)
- Cyp2b9 (cytochrome P450, family 2, subfamily b, polypeptide 9)
- Cyp2c50 (cytochrome P450, family 2, subfamily c, polypeptide 50)
- Cyp2b10 (cytochrome P450, family 2, subfamily b, polypeptide 10)
- Cyp2s1 (cytochrome P450, family 2, subfamily s, polypeptide 1)
- Cyp2f2 (cytochrome P450, family 2, subfamily f, polypeptide 2)
- Cyp2c37 (cytochrome P450, family 2. subfamily c, polypeptide 37)
- Cyp2a12 (cytochrome P450, family 2, subfamily a, polypeptide 12)
- Cyp2b19 (cytochrome P450, family 2, subfamily b, polypeptide 19)
- Cyp2t4 (cytochrome P450, family 2, subfamily t, polypeptide 4)
- Cyp2c39 (cytochrome P450, family 2, subfamily c, polypeptide 39)
- Cyp2c29 (cytochrome P450, family 2, subfamily c, polypeptide 29)
- Cyp2a4 (cytochrome P450, family 2, subfamily a, polypeptide 4)
- Cyp2c38 (cytochrome P450, family 2, subfamily c, polypeptide 38)

Genes annotated directly: involved in, ISO (12):
Cyp2c65, Cyp2c66, Cyp2c67, Cyp2j11, Cyp2j12, Cyp2j13, Cyp2j5, Cyp2j6, Cyp2j7, Cyp2j8, Cyp2j9, Cyp4f15

Genes annotated directly: involved in, IBA; ISO (5):
- Cyp2c54 (cytochrome P450, family 2, subfamily c, polypeptide 54)
- Cyp2c40 (cytochrome P450, family 2, subfamily c, polypeptide 40)
- Cyp2c69 (cytochrome P450, family 2, subfamily c, polypeptide 69)
- Cyp2c23 (cytochrome P450, family 2, subfamily c, polypeptide 23)
- Cyp2c68 (cytochrome P450, family 2, subfamily c, polypeptide 68)

GO term: epoxygenase P450 pathway
The chemical reactions and pathways by which arachidonic acid is converted to other compounds including epoxyeicosatrienoic acids and dihydroxyeicosatrienoic acids.
Identifier: GO:0019373
Parent terms: is a arachidonate metabolic process
